Set: mtf1
Organism: Homo sapiens
Source: Harmonizome dataset GeneRIF Biological Term Annotations
Set type: biological term
Association: gene-biological term associations from literature-supported statements describing functions of genes
Measurement: association by literature curation
metal-regulatory transcription factor 1. This gene encodes a transcription factor that induces expression of metallothioneins and other genes involved in metal homeostasis in response to heavy metals such as cadmium, zinc, copper, and silver. The protein is a nucleocytoplasmic shuttling protein that accumulates in the nucleus upon heavy metal exposure and binds to promoters containing a metal-responsive element (MRE). [provided by RefSeq, Jul 2008] (NCBI Entrez Gene Database, 4520)

Genes (7):
ATM CDH17 MELTF MTF1 PGF PRNP SP1
